# phospholipid transport (GO:0015914)

Organism: Caenorhabditis elegans
Source: WormEnrichr library GO Biological Process AutoRIF Predicted zscore
Set type: genes predicted for the term from their co-expression with genes already linked to it

Genes (200):
aakg-1, aakg-4, ace-2, acy-4, adah-1, adm-2, aex-1, akap-1, alh-8, ampd-1, azin-1, B0303.11, B0546.3, bar-1, bris-1, brp-1, C15H9.4, C18B2.4, C34F6.10, C44H9.5, camt-1, catp-1, catp-7, cdap-2, cebp-1,
ceh-18, cest-26, chc-1, clh-1, clp-4, cnt-1, crim-1, cyld-1, cyp-33C7, D2030.2, daf-4, daf-5, daf-8, dapk-1, dkf-2, dlk-1, dnbp-1, drh-2, dyn-1, eat-17, eat-6, egl-10, egl-4, egl-44, egl-8,
epg-5, F09G2.1, F28C1.3, F32B5.6, F40F8.5, F46G10.2, F53C11.5, F54D1.6, F55H12.3, fbxl-1, frm-10, frm-7, fshr-1, gcy-28, gei-1, gem-1, gid-2, gldi-2, glt-4, gon-2, gpcp-1, H10D12.2, hda-4, hgap-2, hif-1,
hipr-1, hir-1, hlh-11, htrl-1, hum-1, hxk-2, ifo-1, ipla-2, ipla-7, itr-1, itx-1, K05F1.6, K09E9.1, K09F6.9, kcc-2, kdin-1, kin-2, klf-1, klp-4, kola-2, kola-5, let-23, lfe-2, lfi-1, lin-18,
lin-59, lip-1, lpin-1, lst-6, M01H9.3, mbl-1, mca-3, mef-2, mgl-2, mlk-1, mnk-1, mop-25.1, mpz-1, ncr-1, ncs-2, nhl-2, nhr-126, nhr-27, nhr-5, nhr-88, nhx-4, nkb-1, npr-28, nxf-1, ogdh-1,
olrn-1, pad-1, par-1, pde-2, pde-6, pes-7, pezo-1, pgp-11, pifk-1A, pitr-1, pkc-1, plc-1, pld-1, plx-1, pod-2, ppk-3, ppm-2, prk-1, ptpn-22, R08F11.1, rabx-5, rbc-1, rbc-2, rege-1, rle-1,
rpm-1, rskn-2, rsks-1, saeg-1, scav-2, scpl-1, scrm-1, skn-1, sma-10, sma-4, sma-9, spl-3, swt-1, syx-2, T01E8.1, T04C9.1, T19D12.2, T19D12.6, T28B11.1, tag-77, tat-1, tat-2, tax-6, tbc-14, tep-1,
tom-1, tpa-1, tps-1, trak-1, trpp-8, tub-2, ubc-8, unc-11, unc-116, unc-13, unc-16, unc-53, unk-1, vhp-1, W09D10.4, wdfy-3, xbx-5, Y102A11A.3, Y17G7B.21, Y47G6A.5, Y71G10AR.4, zig-11, ZK121.2, ZK470.2, ztf-17
